Kinase: CDK11A (cyclin dependent kinase 11A)
Species: Homo sapiens
Database: KEA3, PhosD.All library
Content: substrates predicted by PhosD

Predicted substrates (6):
- CDK11A (cyclin dependent kinase 11A)
- CDK11B (cyclin dependent kinase 11B)
- CDK7 (cyclin dependent kinase 7)
- CSNK2A1 (casein kinase 2 alpha 1)
- CSNK2A2 (casein kinase 2 alpha 2)
- PAK1 (p21 (RAC1) activated kinase 1)
